Organism: Homo sapiens
Source: TargetScanHuman 8.0
Method: default predictions from seed matches in 3' UTRs; a lower score predicts stronger repression

Cumulative weighted context++ score -0.4 or lower (8):
AQP11, LIN7C, NEGR1, SHOX2, TCF7L2, TGFB3, TMX1, USF2

Score from -0.4 to -0.2 (41):
HMGA2-AS1, TTC28, YIPF4, DDX50, ELAVL4, LDLRAD4, CASD1, RP1-170O19.20, ITPRID2, MAP3K2, TMEM167A, EXOC5, LUC7L3, MYLIP, NCBP1, PEG10, FOXF1, GNAQ, PDE4D, RETREG1, TOB2, SP2, B3GAT2, UQCC1, CMTM8,
YLPM1, SATB2, CCNY, EIF3A, REV1, EYA1, SRPK2, RUNX1T1, EGFR, SOCS2, JADE3, ITGBL1, DGKH, SETD7, CSNK1A1, IQSEC3

Score weaker than -0.2, or not scored (67):
USP15 B3GALT5 PACSIN1 ZBTB20 APPBP2 NCOA2 INSIG2 SH3D19 STYX CASKIN1 GRID1 VAMP1 VKORC1L1 ZMIZ1 STAG2 ZBTB10 PPIL2 FTO WNK3 PPM1E PDE7A DIXDC1 CNOT6L DCAF10 METAP1D
ZSWIM6 SEPTIN3 PAPOLG GPCPD1 NXPE3 CHSY3 C6orf62 AC006372.1 ASB7 ZNF652 NUFIP2 CISD2 SNX11 HDGFL3 MPPED1 CECR2 NEDD4L RC3H1 PSMD11 TASOR USP31 RP11-111M22.2 DDX17 PLXND1 HIPK2
CLOCK ZFAND5 VAPA CTNNA2 IRS1 SH3GLB1 PITPNA BRWD3 HNRNPA3 TTLL7 NFIA ZFHX3 FIRRM FRS2 GABBR2 ARL4C ATF6

microRNA family: miR-875-5p (seed AUACCUC)
Members: hsa-miR-875-5p UAUACCUCAGUUUUAUCAGGUG
